PMC6823248 F5
Homo sapiens, Enrichr library PFOCR Pathways 2023

Study: PMC6823248
Set type: genes read from a pathway figure of a published paper
Resource: https://pfocr.wikipathways.org/

Genes (10):
BCL10, BLK, BLNK, CD40, DAPP1, FYN, IL4, LYN, PTEN, TLR4
